Set: PCOLCE
Species: Homo sapiens
Database: Harmonizome dataset Pathway Commons Protein-Protein Interactions
Description: procollagen C-endopeptidase enhancer. Fibrillar collagen types I-III are synthesized as precursor molecules known as procollagens. These precursors contain amino- and carboxyl-terminal peptide extensions known as N- and C-propeptides, respectively, which are cleaved, upon secretion of procollagen from the cell, to yield the mature triple helical, highly structured fibrils. This gene encodes a glycoprotein which binds and drives the enzymatic cleavage of type I procollagen and heightens C-proteinase activity. [provided by RefSeq, Jul 2008] (NCBI Entrez Gene Database, 5118)
Link: http://www.ncbi.nlm.nih.gov/gene/5118
Set type: interacting protein
Association: protein-protein associations from low-throughput or high-throughput protein-protein interaction data
Measurement: association by data aggregation

Genes (31):
COL5A3, TGM2, ECT2, LOXL2, COL27A1, THBS1, COL5A2, COL5A1, EGF, LOX, COL1A1, APP, TNXB, ANTXR1, LTBP1, PLG, PXN, COL1A2, LOXL3, BGN, COL11A1, F10, COL2A1, COL24A1, B2M,
COL11A2, LOXL4, COL18A1, COL3A1, ACAN, LOXL1
